Organism: Homo sapiens
Source: miEAA, miRTarBase mature

microRNAs (77):
- hsa-miR-1193
- hsa-miR-1226-5p
- hsa-miR-1237-5p
- hsa-miR-124-3p
- hsa-miR-129-5p
- hsa-miR-1294
- hsa-miR-147a
- hsa-miR-149-3p
- hsa-miR-1827
- hsa-miR-2113
- hsa-miR-2682-5p
- hsa-miR-30b-3p
- hsa-miR-31-5p
- hsa-miR-3128
- hsa-miR-3151-5p
- hsa-miR-3165
- hsa-miR-3190-3p
- hsa-miR-3202
- hsa-miR-34a-5p
- hsa-miR-34b-5p
- hsa-miR-34c-5p
- hsa-miR-3612
- hsa-miR-3616-3p
- hsa-miR-3650
- hsa-miR-3689d
- hsa-miR-3691-5p
- hsa-miR-3911
- hsa-miR-4302
- hsa-miR-4316
- hsa-miR-432-3p
- hsa-miR-4428
- hsa-miR-4447
- hsa-miR-4455
- hsa-miR-4472
- hsa-miR-4488
- hsa-miR-449a
- hsa-miR-449b-5p
- hsa-miR-449c-5p
- hsa-miR-4533
- hsa-miR-4640-5p
- hsa-miR-4645-5p
- hsa-miR-4655-3p
- hsa-miR-4673
- hsa-miR-4695-5p
- hsa-miR-4697-5p
- hsa-miR-4721
- hsa-miR-4726-5p
- hsa-miR-4728-5p
- hsa-miR-491-5p
- hsa-miR-5010-3p
- hsa-miR-574-5p
- hsa-miR-6134
- hsa-miR-644a
- hsa-miR-6499-3p
- hsa-miR-650
- hsa-miR-6732-5p
- hsa-miR-6742-5p
- hsa-miR-6747-5p
- hsa-miR-6752-5p
- hsa-miR-6785-5p
- hsa-miR-6796-5p
- hsa-miR-6803-3p
- hsa-miR-6809-5p
- hsa-miR-6818-5p
- hsa-miR-6825-5p
- hsa-miR-6833-5p
- hsa-miR-6842-5p
- hsa-miR-6846-5p
- hsa-miR-6848-5p
- hsa-miR-6851-5p
- hsa-miR-6867-5p
- hsa-miR-6883-5p
- hsa-miR-6895-5p
- hsa-miR-7110-5p
- hsa-miR-7847-3p
- hsa-miR-92a-3p
- hsa-miR-92b-3p

microRNA set: EFNB1
